Organism: Bos taurus
Source: Gene Ontology annotations
Aspect: biological process
Evidence codes: IBA biological aspect of ancestor; IEA electronic annotation

Genes annotated directly (2):
- UOX (urate oxidase): involved in, IBA
- DPYD (dihydropyrimidine dehydrogenase): involved in, IEA

Further genes annotated to more specific terms (3):
XDH, URAD, GDA

GO term: purine nucleobase catabolic process
The chemical reactions and pathways resulting in the breakdown of purine nucleobases, one of the two classes of nitrogen-containing ring compounds found in DNA and RNA, which include adenine and guanine.
Identifier: GO:0006145
Synonyms: purine base breakdown; purine base catabolic process; purine base catabolism; purine base degradation
Parent terms: is a purine nucleobase metabolic process; is a nucleobase catabolic process; is a purine-containing compound catabolic process
Child terms with annotated genes: guanine catabolic process (2); hypoxanthine catabolic process (1); xanthine catabolic process (2)
